# UGUAGGG

Organism: Homo sapiens
Source: miEAA, miRBase Seed family mature

microRNAs (2):
- hsa-miR-135a-2-3p
- hsa-miR-135b-3p
